# hsa-miR-373

Organism: Homo sapiens
Source: Harmonizome dataset TargetScan Predicted Nonconserved microRNA Targets
Set type: microRNA
Association: target gene-microRNA associations predicted using nonconserved miRNA seed sequences
Measurement: association by computational motif search

microRNA 373. microRNAs (miRNAs) are short (20-24 nt) non-coding RNAs that are involved in post-transcriptional regulation of gene expression in multicellular organisms by affecting both the stability and translation of mRNAs. miRNAs are transcribed by RNA polymerase II as part of capped and polyadenylated primary transcripts (pri-miRNAs) that can be either protein-coding or non-coding. The primary transcript is cleaved by the Drosha ribonuclease III enzyme to produce an approximately 70-nt stem-loop precursor miRNA (pre-miRNA), which is further cleaved by the cytoplasmic Dicer ribonuclease to generate the mature miRNA and antisense miRNA star (miRNA*) products. The mature miRNA is incorporated into a RNA-induced silencing complex (RISC), which recognizes target mRNAs through imperfect base pairing with the miRNA and most commonly results in translational inhibition or destabilization of the target mRNA. The RefSeq represents the predicted microRNA stem-loop. [provided by RefSeq, Sep 2009] (NCBI Entrez Gene Database, 442918)

Genes (384):
MED8, PHF12, KDM7A, DCAF6, GUCA1C, LARP1B, ANKRD55, COG5, CROT, MFAP5, ARL4D, NSMCE3, EPS8, SHC4, NFX1, CXCL1, MYO15A, GSTM3, MIB1, SETD9, HOXD8, PDE4D, SLC16A10, ST7L, MICA,
JAK1, PIK3CA, ZNF77, C6orf15, AIFM1, RFX3, TCAIM, UQCC6, MACIR, TET2, CYB5D2, DYRK2, FAM50B, USB1, CRHBP, VPS35, SZT2, ANKRD29, APOBEC4, PLA2G3, HFE, THAP5, LRRC66, TMEM86A, ZKSCAN1,
SLC45A2, ZNF776, GPCPD1, TRIM6, MLH1, CYBB, KRTAP1-3, ZNF250, ZNF664-RFLNA, FYB2, RBM44, ZFP1, TMEM62, PPM1L, POLE3, PNN, MRPL42, OXR1, RFLNA, GPR65, MTCP1, TRDN, TPD52L3, HABP4, MAGEH1,
ADAMTSL5, BCL2L15, PLAC8, BCLAF1, SEC23A, CYP4V2, KHK, CCP110, HOXA11, KLHL24, MARCHF11, CAMK2N1, GPR34, SMNDC1, BHMT, ALDOB, RPGR, GTPBP4, LINC02874, ZNF629, ZNF568, ADAT2, AGGF1, SLC2A2, MASP1,
C2CD4A, RNASE4, CT55, EPHA5, ABCG2, CEP55, GUCY1A1, SEMA3C, NHLRC2, ATP11AUN, WDR5B, LGI2, ZC3H11A, GRM5, NEUROD6, SERF1A, SERF1B, CLEC2B, MED17, DRAM1, GLCE, RNH1, ACADVL, MANEA, FAM13C,
CNRIP1, ERCC4, LMOD3, KIF5B, CTSS, ABCA10, GDAP2, CABLES1, SYT13, TIMM17A, CD36, ANKRD45, KIR2DS5, CILP, ZIM3, LINC02914, SUSD1, OLFM3, FAHD1, ACVR1C, SLC35D3, UFL1, ENTPD5, CLEC4D, RBM46,
MBLAC2, KIR2DS2, ESS2, VSIG10L, ATP6V1C2, KIR2DS4, SDHAF3, KIR3DS1, ASB13, ITSN2, PRAF2, LRRC10, PTPMT1, CYB5R4, CATSPER2, SLC15A2, UBR3, XPNPEP3, VPS53, GMCL1, LAMP3, ERBB3, NLRP3, GALNT3, PKHD1,
C18orf32, TEX56P, UQCC3, SCARA5, LAMP5, RBBP9, TBC1D8B, ZNF239, ZNF532, PTPRO, FMR1, RPL17-C18orf32, GALNT15, SLC5A3, FAM13B, USP9X, GPR82, SPIDR, RCOR3, FAM3C, GOLGA7, DCUN1D4, ZNF474, ARHGAP20, PRDM10,
BCL10, NOL8, HECTD2, RTN4IP1, SUZ12, ATP6V1B2, SAP18, SH2D7, KIR2DL2, MYO19, SAC3D1, GK5, SOX1, KIR2DL1, PNPLA3, NRCAM, AUNIP, H2AZ2, IDI2, MRPL24, MSL1, WHAMM, STXBP1, PDE8A, MPZL2,
ABHD15, DPY19L3, ZNF229, DCLK1, GNPDA2, TMEM154, PDCD2, JMY, PGRMC1, TGM2, SLC35F5, SAMD12, AGTR2, TRIM9, DCAF5, MAGI1, RELA, ZNF799, ACSBG2, AKAP19, RBM34, CHL1, SRRT, FMN1, ABRA,
EZH1, SFT2D1, CLLU1, C19orf44, CEP164, ZNF443, CARF, RGS9BP, BCAP29, CLSTN1, MCM10, IHO1, TCHHL1, ZNF711, H2AJ, STBD1, SPACA4, IGHMBP2, C16orf89, ZNF737, C9orf72, CA12, PTK2, RNASEL, MYO10,
NCOR1, GNGT2, BRWD1, CPA3, PPP3R2, FGL2, PBK, PCDHAC1, NR4A3, KMT5B, FAM110C, SLC24A2, PCDHAC2, PRRG4, PANX1, OPHN1, SCIMP, KLHL2, PCDHA13, PCDHA12, PCDHA11, PCDHA10, OR51E1, SEMA4D, SPTLC2,
SOCS5, DDA1, CACUL1, IFIT5, DMP1, DPF3, RGL1, RPS6KA5, PCDHA2, PCDHA3, PCDHA1, PCDHA6, PCDHA7, PCDHA4, COL4A2, ZSCAN5B, PCDHA9, PCDHA8, PLPPR5, PCDHA5, HNF4G, DCUN1D5, GLO1, HORMAD2, TRMT9B,
AOPEP, ABRAXAS1, VWA5A, PAF1, UGT2B10, C5orf63, BMPR1A, SLK, MIR646HG, MARK1, PNLIPRP3, NSD2, RAB27B, CYTH3, FEZ2, SCUBE2, CHRNA7, RPS20, MYSM1, CASP14, ZNF236, PGBD5, EGFR, ZNF25, THRSP,
CPNE1, QRSL1, MXD3, CHRFAM7A, ALDH1L2, TSEN34, ZKSCAN8, LPCAT2, CD24, SFTPA1, IPPK, SLC66A1LP, GNB4, CARINH, DIP2A, FERRY3, IRF5, THAP2, KBTBD8, PPP4R3B, SLC11A1, LPA, TMEM50B, FNDC7, VEPH1,
SPATA31G1, BBIP1, MYL12B, PON2, TSEN2, PRRX1, ARL13B, FRMPD2, MRPL43

Link: http://www.targetscan.org/cgi-bin/targetscan/vert_70/targetscan.cgi?mirg=hsa-miR-373
